# intestinal D-glucose absorption (GO:0001951)

Organism: Homo sapiens
Source: miEAA, GO Annotations indirect mature

microRNAs (1):
hsa-miR-335-5p
